pituitary adenoma
Rattus norvegicus, Alliance of Genome Resources disease annotations

A pituitary gland benign neoplasm that derives from glandular epithelial cells.

Identifier: DOID:3829
Synonyms: adenoma of the pituitary gland; pituitary adenomas; pituitary gland adenoma
Parent terms: is a pituitary gland benign neoplasm; is a adenoma
Child terms with annotated genes: pituitary adenoma 5 (1); pituitary adenoma 1 (1); pituitary adenoma 3 (1); functioning pituitary adenoma (24)
Evidence codes: IAGP association of genotype and phenotype; IEA electronic annotation

Associated genes (4):
- Avpr1b (arginine vasopressin receptor 1B): marker via orthology, IEA based on AVPR1B (Hsa)
- Cdkn1b (cyclin-dependent kinase inhibitor 1B): implicated, IAGP PMID:12036912; IAGP (Cdkn1b<we>) PMID:12036912
- Grk2 (G protein-coupled receptor kinase 2): marker via orthology, IEA based on GRK2 (Hsa)
- Sdha (succinate dehydrogenase complex flavoprotein subunit A): implicated via orthology, IEA based on SDH1 (Sce)

Further genes annotated to more specific terms (26):
Prl7a1l-ps1, Prl8a7, Prl, Prl7a3, Myc, Npy5r, Aip, Prl7c1, Gnas, Cdh23, Prl2c1, Bmp4, Prl8a5, Hpgd, Prl2b1, Cebpd, Prl3b1, Cdkn1a, Prl2a1, Gpr101, Ptgs2, Prl3d4, Egfr, Men1, Usp8,
Prl7a4
